Narrow Nose
Homo sapiens, Harmonizome dataset DisGeNET Gene-Phenotype Associations

Interalar distance more than 2 SD below the mean for age, or alternatively, an apparently decreased width of the nasal base and alae. (Human Phenotype Ontology, HP_0000460)

Link: https://www.disgenet.org/browser/0/1/0/C0426422
Set type: phenotype
Association: gene-phenotype associations curated from genetic association studies
Measurement: genetic association by data aggregation from genome-wide association and other genetic association studies

Genes (16):
SCARF2, ABL1, FGFR2, SATB2, TP63, TRRAP, EYA1, HYOU1, FBN1, ACP5, TWIST1, POLE, SIM1, CCNQ, PDGFRB, GJA1
